# cell-cell junction organization

Organism: Xenopus laevis
Source: Gene Ontology annotations
Aspect: biological process
Evidence codes: IEA electronic annotation; ISS sequence or structural similarity

A process that is carried out at the cellular level which results in the assembly, arrangement of constituent parts, or disassembly of a cell-cell junction. A cell-cell junction is a specialized region of connection between two cells.

Genes annotated directly (3):
- ajm1.L (apical junction component 1 homolog L homeolog): acts upstream of or within, IEA
- ajm1.S (apical junction component 1 homolog S homeolog): acts upstream of or within, IEA
- prkci.L (protein kinase C iota L homeolog): acts upstream of or within, ISS

Further genes annotated to more specific terms (10):
ocel1.2.L znf703.L ocel1.2.S ocln.L slc39a9.S ocln.S ildr1.L znf703.S slc39a9.L flcn.S

Identifier: GO:0045216
Synonyms: cell-cell junction assembly and maintenance; cell-cell junction organisation; intercellular junction assembly and maintenance
Parent terms: is a cell junction organization
Child terms with annotated genes: cell-cell junction assembly (10); adherens junction organization (2); tight junction organization (7)
